Gene set: hdacs
Species: Homo sapiens
Database: Harmonizome dataset GeneRIF Biological Term Annotations
Set type: biological term
Association: gene-biological term associations from literature-supported statements describing functions of genes
Measurement: association by literature curation

Genes (51):
- CACUL1 (CDK2 associated cullin domain 1)
- MARK3 (microtubule affinity regulating kinase 3)
- EID2B (EP300 interacting inhibitor of differentiation 2B)
- NFKB1 (nuclear factor kappa B subunit 1)
- TFF1 (trefoil factor 1)
- HDAC2 (histone deacetylase 2)
- DAXX (death domain associated protein)
- HR (HR lysine demethylase and nuclear receptor corepressor)
- MIR424 (microRNA 424)
- RGS16 (regulator of G protein signaling 16)
- C6orf89 (chromosome 6 open reading frame 89)
- TP53 (tumor protein p53)
- HDAC7 (histone deacetylase 7)
- MARK2 (microtubule affinity regulating kinase 2)
- CIITA (class II major histocompatibility complex transactivator)
- TERT (telomerase reverse transcriptase)
- FOXP3 (forkhead box P3)
- STAT1 (signal transducer and activator of transcription 1)
- HDAC1 (histone deacetylase 1)
- RFX5 (regulatory factor X5)
- VDR (vitamin D receptor)
- SPI1 (Spi-1 proto-oncogene)
- IRF1 (interferon regulatory factor 1)
- CREB3 (cAMP responsive element binding protein 3)
- KDM1A (lysine demethylase 1A)
- TNF (tumor necrosis factor)
- ANKRA2 (ankyrin repeat family A member 2)
- POU5F1 (POU class 5 homeobox 1)
- IL6 (interleukin 6)
- MEF2A (myocyte enhancer factor 2A)
- SMARCA2 (SWI/SNF related BAF chromatin remodeling complex subunit ATPase 2)
- RFX1 (regulatory factor X1)
- HDAC4 (histone deacetylase 4)
- MIR503 (microRNA 503)
- SIN3A (SIN3 transcription regulator family member A)
- CX3CL1 (C-X3-C motif chemokine ligand 1)
- IRF5 (interferon regulatory factor 5)
- HUWE1 (HECT, UBA and WWE domain containing E3 ubiquitin protein ligase 1)
- PIK3CA (phosphatidylinositol-4,5-bisphosphate 3-kinase catalytic subunit alpha)
- TRIM28 (tripartite motif containing 28)
- HDAC5 (histone deacetylase 5)
- HDAC3 (histone deacetylase 3)
- SIRT1 (sirtuin 1)
- MMP10 (matrix metallopeptidase 10)
- HPGD (15-hydroxyprostaglandin dehydrogenase)
- RFXANK (regulatory factor X associated ankyrin containing protein)
- PREX1 (phosphatidylinositol-3,4,5-trisphosphate dependent Rac exchange factor 1)
- AKT1 (AKT serine/threonine kinase 1)
- NR3C1 (nuclear receptor subfamily 3 group C member 1)
- MECP2 (methyl-CpG binding protein 2)
- SNAI1 (snail family transcriptional repressor 1)
